phenylalanine-tRNA ligase complex
Gallus gallus, Gene Ontology annotations

An enzyme complex that catalyzes the ligation of phenylalanine to tRNA(Phe), forming L-phenylalanyl-tRNA(Phe).

Identifier: GO:0009328
Parent terms: is a catalytic complex; part of cytoplasm
Aspect: cellular component
Evidence codes: IBA biological aspect of ancestor; IEA electronic annotation; ISS sequence or structural similarity

Genes annotated directly (2):
- A0A8V0XGA7: part of, IBA; IEA
- FARSA (phenylalanyl-tRNA synthetase alpha subunit): part of, ISS; IBA
